Gene set: Carcinoid Tumor
Species: Homo sapiens
Database: Harmonizome dataset HuGE Navigator Gene-Phenotype Associations
Description: A tumor formed from the endocrine (argentaffin) cells of the mucosal lining of a variety of organs including the stomach and intestine. These cells are from neuroectodermal origin. (Human Phenotype Ontology, HP_0100570)
Set type: phenotype
Association: gene-phenotype associations by automated GWAS curation
Measurement: genetic association by text-mining

Genes (14):
AKT1 APC GNAS IDH1 JAK3 KRAS MEN1 MET NFKB1 PIK3CA RB1 SMAD4 STK11 TP53
